Set: hsa-miR-4672
Species: Homo sapiens
Database: Harmonizome dataset TargetScan Predicted Nonconserved microRNA Targets
Link: http://www.targetscan.org/cgi-bin/targetscan/vert_70/targetscan.cgi?mirg=hsa-miR-4672
Set type: microRNA
Association: target gene-microRNA associations predicted using nonconserved miRNA seed sequences
Measurement: association by computational motif search

Genes (462):
FBXO22, TOMM22, E2F5, CRB1, PRMT9, REV3L, STK38, ARPC1B, COXFA4L3, APH1B, DNAJC8, ACVR2A, NPVF, EIF3J, EED, LAMA5, KCNJ16, RCHY1, WT1, SAFB, C1QTNF7, VPS4B, SEMA3C, RNF32, DLC1,
SNX25, C12orf76, PJA2, CBX1, TLCD5, MRAS, PCLO, C1QTNF9, TRIM6-TRIM34, HTR2C, ZNF711, SGSM2, XG, TARS3, ZDHHC15, LTBP1, NPAT, SLFN13, CEP72, ESF1, GATC, ZFY, GABRA4, PAPSS1, VPS13A,
TRIM34, MYO1B, RAD50, CFAP97, PRPF39, NPL, MINDY3, SLC23A1, SLCO1B1, KLF5, GPLD1, PBK, ANKRD33B, SRA1, NAP1L1, DPPA3, KCNMB4, TTN, UBASH3B, FAM32A, AKAP11, TMEM51, TAF1, LRRC8B, GNL3,
FAM117B, TCP11L2, FCGR1A, SNX10, PRKD3, TPM1, AP1B1, AUNIP, ZNF823, CKAP2, RNF125, STUB1, TSPYL5, IGSF1, ZMYM1, UBA2, KCNA1, KDM4C, RIN2, RPN2, ZNF557, ZNF84, L3MBTL2, MTRF1L, TXNDC5,
MORC4, MAP10, TPD52L1, CCN4, EHHADH, TM6SF1, CEP68, ARL15, CD109, NFE2L2, MMS22L, INHBC, SLCO1C1, FRMPD2, SLC24A1, CASP7, SLC6A9, ABCC10, FAABTP, RARB, CADPS2, SCN7A, C1QTNF2, AEBP2, RBCK1,
PEX12, IL16, SRPX2, POLR3K, ARHGEF3, JPT2, CANX, PLEKHB2, NKIRAS1, GBP3, MMD, MAP3K1, ZCCHC18, MMRN1, ZNF451, MCOLN3, DOCK4, ZNF251, ZNF655, SNRPC, ADGRV1, DHX57, SRD5A1, LUZP2, STON1,
FAM177A1, SLC20A1, SLC35A1, ANGPT2, COL22A1, SLC12A6, CREB5, CHAF1A, ARMC8, TNFAIP8, TADA1, SLC25A31, RFK, TBPL2, ZNF8, CYP24A1, CCT5, FBXO30, SYNPO2L, HADH, SRGN, CNNM3, LOC100507462, XRN2, GPATCH8,
ADPRM, ATG4D, HAUS6, CYP7A1, USP45, RAB14, VGLL1, ESCO2, ACAD9, SGTB, PFKFB3, ACSL3, YY2, GIMAP6, GPR26, SEMA3G, EVI2A, SNX14, USP49, TMPRSS11D, CFL1, CARD9, DUSP18, ATXN10, CREM,
SNRPB2, ACP1, NFATC4, MRPS25, UBA6, FLVCR1, ZNF250, ARHGEF33, NREP, KDELR2, SYTL4, CACNA2D3, BBS7, IL11, SH3RF1, WDR35, SPG7, ATP6AP2, DNAH12, TASOR, VMP1, TAT, GDF15, RAB23, TMEM64,
GBP1, TDG, PPP1R13B, MTMR12, DCAF4L2, ATOH7, CCDC141, RFT1, ZC3H12C, NKD2, SLC16A14, MMP3, SMIM43, NEIL3, TRMT112, HAL, SUMF2, NTF3, INSM2, SLC18A1, POLK, ARIH1, TMEM260, ABCA9, OR12D3,
JAZF1, LAT, UACA, CLIP4, KBTBD11, UCP3, SOCS4, HAUS3, RNF128, PAM, ANXA7, CDC73, QRSL1, PARP15, GLG1, SPATA6, MCMBP, DHX32, PDHA1, CD80, TAP2, COPS8, PIK3C2A, ADARB1, SOST,
STARD9, GLRX, HCAR1, CIAO1, OXGR1, CLASP2, SESN1, COPS7B, POLR2M, EYS, GCOM1, LY75, CDC5L, SYTL3, SLC35F1, SKIL, MMP16, SRSF6, EBF1, RAPGEF5, ZNF407, SRSF10, OGN, LMO7, UIMC1,
SLAIN1, WDR5, TMEM123, PKN2, CCDC32, RNF144B, OOSP2, HPSE2, CMTM4, ZNF470, INTS10, HMOX2, C15orf61, IL3RA, RMND5A, FNIP1, NARS2, STK26, JAKMIP2, MRPS6, FAM162B, ZNF544, OLA1, ARID2, RHOBTB1,
CBFB, TBX3, PCTP, GLYATL2, NSMAF, PNPLA8, ZBTB21, CCDC47, AGO3, PNMA1, MTNAP1, ELOVL7, APEX2, TET1, FBN2, WDR4, ORMDL2, RMI2, DYRK2, ZNF605, MIF4GD, CCDC62, EMC7, RAB6C, AOX1,
TBCC, ZCCHC2, UNC13B, PSMB2, LPCAT2, RLIG1, MIMS1, ISX, MYPN, ZNF623, TRMT1L, RRM2B, B3GALT2, CCDC186, CADPS, MYH7, XRN1, OR51E2, DDX20, EVI2B, DTX3L, NEDD1, DYNLL2, IFT80, KIF5C,
C18orf54, TMEM87B, ZNF396, RND3, PAIP1, KRT2, RAB31, NEK7, ZBTB5, ME1, FAM174B, CLEC12B, PIGK, NOG, FOXA3, LEKR1, HDAC4, ARL4A, HAVCR1, GLOD4, RGS1, ZC3H13, ZYG11B, SLC2A5, SERPINB7,
PNLIPRP3, MCL1, AHRR, F5, BST1, VAT1L, RBM26, SPG21, ZNF555, SNX16, SNX27, ATP6V0A4, MRPL47, RAB8B, KLRC4, BOD1L1, PPP1R12A, WFS1, CYB561D1, TTC8, HECTD2, PLEKHG7, MFSD2A, MSX2, MAPK9,
CTCF, SOCS2, SH2D4A, ERLEC1, GRAMD1C, ID2, BSPRY, DDX23, ANKFY1, DST, MX2, VAMP4, MPDU1, LINC02877, CSNK1D, ZBED8L, NAA16, ARID1B, IBSP, TXNRD1, TEP1, RSL1D1, KLHL7, PPIL4, SPTBN1,
CNOT8, FAM107B, ROCK2, MPC1, FAM90A7, PIK3R1, PLEKHH2, GAD2, EXD1, DLST, GALC, ABTB3
